Compounds and their targets, Probes & Drugs
Organism: Homo sapiens

PD004847: CTSL (biochemical pActivity 7.05); CTSS (biochemical pActivity 6.82); CTSK (inhibitor; covalent; biochemical pActivity 8.22)
PD224771: CTSL (biochemical pActivity 7.05); RHODESAIN (covalent; biochemical pActivity 7.59)
PD194263: CTSL (biochemical pActivity 7.09); CTSS (biochemical pActivity 6.58); CTSK (inhibitor; covalent; biochemical pActivity 8.15)
PD224789: CTSL (biochemical pActivity 7.12); RHODESAIN (covalent; biochemical pActivity 7.85)
SID 26681509: CTSL (biochemical pActivity 7.25)
PD193260: CTSL (biochemical pActivity 7.28); REP (inhibitor; covalent)
Z-Phe-Phe-Diazomethylketone: CTSL (biochemical pActivity 7.3)
PD224809: CTSL (biochemical pActivity 7.31); RHODESAIN (covalent; biochemical pActivity 7.6)
PD004845: CTSL (biochemical pActivity 7.36); CTSK (inhibitor; covalent; biochemical pActivity 8.46); CTSS (biochemical pActivity 6.68)
compound 2c [PMID: 38953866]: CTSL (biochemical pActivity 8.0); REP (biochemical pActivity 6.96)
ML036: CTSL (biochemical pActivity 8.16)
SID 26681509: CTSL (biochemical pActivity 8.16)
PMID27998201-Compound-7: CTSL (biochemical pActivity 8.52); CTSS (biochemical pActivity 9.22)
PD137759: CTSL (biochemical pActivity 9.3); LMCPB (inhibitor; covalent)
PD137770: CTSL (biochemical pActivity 9.9)
PD169620: CTSL (cellular pActivity 5.52); CTSB (cellular pActivity 5.52); CTSC (covalent; biochemical pActivity 8.47; cellular pActivity 8.47)
PD139334: CTSL (covalent)
PD139336: CTSL (covalent)
PD139338: CTSL (covalent)
PD139340: CTSL (covalent)
GB111-NH2 (hydrochloride): CTSL (covalent)
PD168565: CTSL (covalent)
PD168570: CTSL (covalent)
PD168584: CTSL (covalent; biochemical pActivity 10.05)
PD168569: CTSL (covalent; biochemical pActivity 4.23)
PD136054: CTSL (covalent; biochemical pActivity 4.47); RHODESAIN (covalent; biochemical pActivity 5.89); CTSB (covalent)
PD134861: CTSL (covalent; biochemical pActivity 4.66); CTSB (covalent; biochemical pActivity 5.34)
PD136522: CTSL (covalent; biochemical pActivity 4.68); RHODESAIN (covalent); CTSB (covalent)
PD140525: CTSL (covalent; biochemical pActivity 4.94); CTSK (covalent; biochemical pActivity 4.92)
PD134853: CTSL (covalent; biochemical pActivity 5.15); CTSB (covalent; biochemical pActivity 5.51)
PD138588: CTSL (covalent; biochemical pActivity 5.69); CTSB (covalent; biochemical pActivity 5.49); RHODESAIN (biochemical pActivity 6.26)
PD138749: CTSL (covalent; biochemical pActivity 5.92); CTSK (covalent)
PD140522: CTSL (covalent; biochemical pActivity 6.07); CTSB (covalent; biochemical pActivity 6.52); CTSK (covalent; biochemical pActivity 6.54)
PD168567: CTSL (covalent; biochemical pActivity 6.14); CTSB (biochemical pActivity 6.47)
PD138753: CTSL (covalent; biochemical pActivity 6.14); CTSK (covalent; biochemical pActivity 7.66); CTSS (biochemical pActivity 5.3)
PD140526: CTSL (covalent; biochemical pActivity 6.37); CTSK (covalent; biochemical pActivity 6.34); CTSB (covalent; biochemical pActivity 5.7)
PD168578: CTSL (covalent; biochemical pActivity 6.42)
PD138690: CTSL (covalent; biochemical pActivity 6.65); CTSK (covalent; biochemical pActivity 7.64); CTSS (covalent; biochemical pActivity 6.87)
PD140520: CTSL (covalent; biochemical pActivity 7.0); CTSK (covalent; biochemical pActivity 7.4); CTSB (covalent; biochemical pActivity 6.3)
PD140519: CTSL (covalent; biochemical pActivity 7.0); CTSK (covalent; biochemical pActivity 7.7); CTSB (covalent; biochemical pActivity 6.3)
